Phenotype: levator operculi
Species: Danio rerio
Database: ZFIN single-gene phenotypes, by affected structure or process
Description: Hyoid muscle that originates at the ventrolateral margin of the pterotic and inserts in the dorsomesial edge of the opercle.  The levator operculi is responsible for jaw depression, its force of contraction is transmitted through the opercular series and the interoperculo-mandibular ligament to the lower jaw.
Identifier: ZFA:0000537
Synonyms: levator operculae
Parent terms: is a hyoid muscle
Aspect: zebrafish anatomy

Genes whose perturbation gives this phenotype (5):
- artnb (artemin b): (has fewer parts of type skeletal muscle cell) WT + MO1-artnb ZDB-PUB-110517-3
- gdf3 (growth differentiation factor 3): (absent) gdf3<fb20a/fb20a> ZDB-PUB-180802-10
- gfra3 (GDNF family receptor alpha 3): (physical object quality) gfra3<hh024/hh024> ZDB-PUB-110517-3; (myoblast decreased amount) gfra3<hh024/hh024> ZDB-PUB-110517-3; (has fewer parts of type skeletal muscle cell) gfra3<hh024/hh024> ZDB-PUB-110517-3
- ret (ret proto-oncogene receptor tyrosine kinase): (has fewer parts of type skeletal muscle cell) ret<hu2846/hu2846> ZDB-PUB-110517-3
- tbx1 (T-box transcription factor 1): (absent) tbx1<tu285/tu285> ZDB-PUB-180802-10
